GO term: septation initiation signaling
Species: Candida albicans SC5314
Database: Gene Ontology annotations
Description: The series of molecular signals, mediated by the small GTPase Ras, that results in the initiation of contraction of the contractile ring, at the beginning of cytokinesis and cell division by septum formation. The pathway coordinates chromosome segregation with mitotic exit and cytokinesis.
Identifier: GO:0031028
Synonyms: septation initiation network; septation initiation signalling; SIN
Parent terms: is a small GTPase-mediated signal transduction
Aspect: biological process
Evidence codes: IBA biological aspect of ancestor; IEA electronic annotation

Genes annotated directly (5):
- CDC15 (serine/threonine protein kinase): acts upstream of or within, IEA
- CAALFM_C307110WA (uncharacterized protein): involved in, IBA
- CAALFM_C204740CA (uncharacterized protein): involved in, IBA
- DBF2 (serine/threonine-protein kinase): acts upstream of or within, IEA
- TEM1 (Ras family GTPase): acts upstream of or within, IEA
